Organism: Homo sapiens
Source: Enrichr library Rare Diseases GeneRIF ARCHS4 Predictions
Set type: genes associated with a disease
Resource: https://www.ncbi.nlm.nih.gov/gene/about-generif

Genes (200):
A1CF, A2M, AADAC, ABCC2, ABCG2, ACE, ACE2, ACOX1, ACSL5, ADGRG7, AGT, AHSG, AKR7A3, ALB, ALDOB, ALPI, AMBP, AMN, ANPEP, AOC1, APOA2, APOA4, APOBEC1, APOH, APOM,
ASGR1, ASGR2, B3GALT5, BAIAP2L2, BTNL3, BTNL8, C11orf86, C17orf78, C1orf115, C2, C5, CCDC68, CCL15-CCL14, CCL25, CDH17, CDHR2, CDHR5, CDX1, CDX2, CES2, CFI, CHP2, CIDEB, CLCA1, CLDN15,
CLRN3, CPO, CREB3L3, CUBN, CYP2C18, CYP2J2, CYP4F12, CYP4F2, DEFA5, DEFA6, DGAT1, DHRS11, DMBT1, DPEP1, DPP4, DQX1, ENPEP, ENTPD5, ENTPD8, EPB41L4B, EPCAM, EPS8L3, ERBB3, ERICH4, F2,
F5, FABP1, FABP2, FABP6, FAM3B, FCGBP, FMO5, G6PC1, GBA3, GMDS, GNA11, GPA33, GPC3, GUCA2A, GUCA2B, GUCY2C, HHLA2, HKDC1, HNF4A, HNF4G, HSD11B2, HSD17B11, IL22RA1, ISX, ITIH2,
ITIH3, ITLN2, KCNJ13, KHK, KRT20, LGALS4, LRRC19, LRRC66, MALL, MALRD1, MAN1A1, MAOA, MEP1A, MEP1B, MGAM, MGAM2, MISP, MOGAT2, MTTP, MUC13, MUC17, MUC3A, MYO1A, MYO1D, NAALADL1,
NAT2, NHERF4, NR1H4, NR1I2, OAT, OLFM4, OTC, PBLD, PCK1, PCK2, PHGR1, PLA2G12B, PLA2G2A, PLB1, PLEKHG6, PLS1, PPP1R14D, PRAP1, PRR15L, PTPRH, RAB17, RBP2, REG3A, REG4, RETNLB,
RNF128, RP11-400G3.5, RP11-407N17.3, RP11-903H12.5, RPS6KA3, SDCBP2, SEC16B, SELENOP, SEMA4G, SERPINA1, SERPIND1, SERPINF2, SI, SLC10A2, SLC13A1, SLC13A2, SLC15A1, SLC23A1, SLC28A1, SLC2A2, SLC39A14, SLC39A5, SLC46A3, SLC51B, SLC5A1,
SLC5A12, SLC5A9, SLC6A19, SLC7A9, SMLR1, SPINK4, SULT1A2, TF, TM4SF20, TM4SF5, TMEM253, TMEM37, TMEM45B, TMEM82, TMIGD1, TRIM15, TSPAN8, TUBAL3, UGT1A5, UGT2A3, UNC5CL, USH1C, VIL1, XPNPEP2, ZG16

Set: Abetalipoproteinemia
